NCI-H2196
Homo sapiens, Harmonizome dataset GDSC Cell Line Gene Expression Profiles

disease: carcinoma; small cell lung cancer (lung primary) (Cell Line Ontology, CLO_0008063)

Set type: cell line
Association: gene-cell line associations by differential expression of gene across cell lines
Measurement: gene expression by microarray

High expression (194):
LGI2, TSN, PCP4, SEC22A, SPIDR, HLTF, MC5R, TPH1, TBCCD1, LRRC3, PDK4, NRIP3, ARFGAP3, ARL6IP1, DZIP3, CCP110, OPA1, SELENOW, ACYP1, CA10, CCDC40, RAX, SPIN2A, NR0B2, EPOR,
AMACR, OPRK1, CHGB, MGAT4A, PFKFB2, MED21, AGT, DMC1, CDC7, MRFAP1L1, ECT2, LIFR, GTF2E1, RMST, SERGEF, PRRG3, MAN1C1, CMAS, SMC4, ZMAT4, KCNJ6, GABRG3, CHRNA5, ROM1, SLC4A4,
GDE1, LDHC, PSIP1, SCN2A, ST8SIA5, CA4, RECQL, SCN1B, KCNK10, SCG2, CRTAC1, SSX2IP, SLC18A1, FUT5, CDH22, MYF6, RPA2, TTTY15, CASD1, PCSK1, PCNP, LOC650293, PRKAR1A, EXOC4, SPARCL1,
NOL4, ZBTB20, RELN, FHL5, STMN3, RFC4, RANBP2, C2CD5, PHTF2, MSH2, KCNC1, STAU2, PDSS2, ALG6, GCA, ADCY2, RIBC2, SIX2, NUDC, ADCYAP1, TIMELESS, HS2ST1, NTRK1, ELAPOR1, RGS17,
CCDC121, EDN2, ELAVL3, HLCS, FGF14, TTLL7, MAGEF1, SYT17, GRM8, LRRC8B, CTNNA3, KCNMB2, GABRD, TSPAN12, NAA30, BPIFA1, ZBTB16, SLC35A5, SYTL2, PGBD5, H3C3, HMGB3, CCL16, CTSV, SUSD6,
ZNF322P1, HSPBAP1, ASTN2, COG2, NFYB, SNAPC3, GAD2, EPHA7, SCN3A, EIF1AY, MARCHF2, PBK, MAPK8IP1, RFC1, C1QTNF3, SLC35G2, CPB1, HAUS7, IL19, OTUD3, PLN, RANBP6, CEP192, ENAH, ZNF484,
GDAP1, PCYOX1L, LTB4R2, LOC284244, CALCA, NUDT9, FAM153A, APOO, PRKD1, SYNJ1, GPR31, GNA14, EXTL3, ASCL1, MAP6D1, FAM168A, ACVR1, CCDC14, HTR1F, MTX2, DONSON, PDE6G, MEX3D, NDST4, KLF11,
DLGAP2, CDHR1, ERMP1, SLC25A12, TCEAL2, DHRS7, COQ3, TFCP2L1, MRTFB, TUBA8, OTC, ACO2, MYRIP, DEXI, ZDHHC13, NDC80, MASP1, MAK, ACAP2

Low expression (113):
KCMF1, BNIP2, MTRF1, RANBP10, RPLP1, TPT1, RPS17, CERT1, IPPK, RPL37, RPL15, BAHD1, RPL39, TGIF2, RPL19, RPL27, RPL13, STK24, HBE1, PGAP3, RPS27A, NLE1, PPRC1, RPL28, HUWE1,
MKRN2, OXR1, GPATCH4, DDX52, PABPC3, RPS23, RPS8, TRA, PABPC4, RPL23, NOP53, PWWP2A, RPL13A, PIK3CD, WBP11, ACACA, RPL32, NFKBIL1, RPL14, PADI1, HDAC5, EIF3L, PDCD4, SLC1A5, RPL3,
RPS14, PABPC1, AUP1, RIOX2, UNC45A, AHCTF1, SUCLG1, ABCB8, DDX28, BRPF1, RPL4, EEF1D, ZZEF1, FBXL6, PIK3R1, GDI2, MON1B, IL7, CDK10, RPS16, LYPLA2, RPUSD2, VGLL4, HEATR1, STARD3,
RPL10, CLPX, SUPT6H, TRPC3, DDX19A, RPL29, KARS1, EIF3D, GTPBP1, MSX2, TNPO1, DNAJC3, RPL31, CLN6, COL4A1, RPL10A, RALA, EIF1, NADSYN1, SEC31A, NDEL1, RAP1GDS1, ERF, SMARCC1, IL12RB1,
SNHG3, PLAGL1, TMEM92, F2R, MICALL1, SCAND2P, MACO1, DGCR11, RPS24, USP3, INPP5A, DET1, TBC1D2B
